Organism: Arabidopsis thaliana
Source: Gene Ontology annotations
Aspect: molecular function
Evidence codes: TAS traceable author statement

Genes annotated directly (2):
- MUM4 (NAD-dependent epimerase/dehydratase family protein): enables, TAS PMID:17190829
- NRS/ER (nucleotide-rhamnose synthase/epimerase-reductase): enables, TAS PMID:17190829

GO term: UDP-4-keto-rhamnose-4-keto-reductase activity
Catalysis of the reaction: UDP-4-keto-rhamnose + NADPH = UDP-rhamnose + NADP+.
Identifier: GO:0010490
Parent terms: is a oxidoreductase activity, acting on the CH-OH group of donors, NAD or NADP as acceptor
